GO term: cellular response to prostaglandin D stimulus
Species: Bos taurus
Database: Gene Ontology annotations
Description: Any process that results in a change in state or activity of a cell (in terms of movement, secretion, enzyme production, gene expression, etc.) as a result of a prostagladin D stimulus.
Identifier: GO:0071799
Parent terms: is a cellular response to prostaglandin stimulus; is a response to prostaglandin D; is a cellular response to alcohol; is a cellular response to ketone
Aspect: biological process
Evidence codes: IEA electronic annotation

Genes annotated directly (1):
- PTGFR (prostaglandin F receptor): involved in, IEA
